# Clayton-Smith Donnai syndrome

Organism: Homo sapiens
Source: Enrichr library Rare Diseases AutoRIF ARCHS4 Predictions
Set type: genes associated with a disease
Resource: https://amp.pharm.mssm.edu/geneshot/

Genes (200):
CNOT1, TMPO, CKAP2, NUCKS1, NUP153, HECTD4, EP400, KIF20B, UBXN7, XPO1, ARHGAP11A, SIN3A, CDK5RAP2, KPNB1, NEIL3, BAZ1B, FANCI, SMC4, BAZ2A, KIF18A, INCENP, CEP350, CHD4, NCAPD3, POLA1,
CIT, ZMYM4, ALMS1, LMNB1, MIB1, BCOR, EIF4G3, KMT2C, CLASP1, BCLAF1, KIF15, SRCAP, NF1, MED13, ATAD2, WNK1, RBM25, DEPDC1, NCAPH, KIF2C, TPX2, HUWE1, BOD1L1, TTK, NKTR,
HEATR1, SACS, CDCA8, RBBP6, HERC1, TASOR2, HJURP, PRRC2C, MYH10, CHD1, DYNC1H1, TRIM33, KDM3B, NSD1, NCAPG2, MKI67, PCM1, MCM8, CENPF, YLPM1, RNF169, BRCA1, SMG1, TRRAP, TOPBP1,
MTCL2, KAT6A, EP300, GTSE1, KIF20A, SMC2, KPNA2, CCDC14, SGO1, PRC1, STIL, SMC1A, SYNE2, BUB1B, CHD7, SMC3, AHCTF1, CDCA2, CCNB2, ASPM, RSF1, TICRR, CEP192, RIF1, SFPQ,
CKAP2L, PRKDC, SPEN, USP34, RACGAP1, PRRC2B, CHD6, KIF23, ATAD2B, SETD2, HCFC1, TOP2B, ICE1, BUB1, SUGP2, CIP2A, QSER1, U2SURP, USP24, NUP205, SNRNP200, NCAPG, ANKRD17, PRPF8, RPAP2,
PCNT, TNRC6A, NASP, ECT2, ZNF609, ARHGAP11B, HMGB2, CKAP5, BDP1, GAS2L3, CENPE, PBK, HNRNPA2B1, NEMP1, CREBBP, TIMELESS, POGZ, CEP170, EXO1, CBX5, KIF4A, KIFC1, KNTC1, HP1BP3, NUF2,
TAOK1, MED13L, CDK1, ILF3, NCAPD2, SMARCC1, HNRNPR, RAD21, CDC25C, MTOR, ATAD5, TRIP12, UBR4, PHIP, TPR, SPAG5, SRRM2, ARID1A, NUSAP1, KIF14, MGA, XRCC2, POLE, PLK4, MACF1,
NR2C2, UBR5, KMT2A, TCERG1, USP1, SYNCRIP, G2E3, SGO2, NIPBL, IQGAP3, RANBP2, HNRNPU, HNRNPA3, TOP2A, CCNA2, HERC2, EIF3A, MMS22L, UBN2, NSD2, SON, MDC1, KIF11, FUBP1, CCNF
